GO term: myo-inositol:sodium symporter activity
Species: Homo sapiens
Database: Gene Ontology annotations
Description: Enables the transfer of a solute or solutes from one side of a membrane to the other according to the reaction: myo-inositol(out) + Na+(out) = myo-inositol(in) + Na+(in).
Identifier: GO:0005367
Parent terms: is a myo-inositol transmembrane transporter activity; is a solute:sodium symporter activity
Aspect: molecular function
Evidence codes: IBA biological aspect of ancestor; IDA direct assay; ISS sequence or structural similarity; TAS traceable author statement

Genes annotated directly (2):
- SLC5A1 (solute carrier family 5 member 1): enables, ISS
- SLC5A3 (solute carrier family 5 member 3): enables, TAS PMID:1372904; IDA PMID:24595108; TAS; ISS; 1 more
